chromosome passenger complex localization to spindle midzone
Xenopus laevis, Gene Ontology annotations

A cellular protein complex localization that acts on a chromosome passenger complex; as a result, the complex is transported to, or maintained in, a specific location at the spindle midzone. A chromosome passenger complex is a protein complex that contains the BIR-domain-containing protein Survivin, Aurora B kinase, INCENP and Borealin, and coordinates various events based on its location to different structures during the course of mitosis. The spindle midzone is the area in the center of the spindle where the spindle microtubules from opposite poles overlap.

Identifier: GO:0035853
Synonyms: chromosomal passenger complex localization to spindle midzone; chromosome passenger complex localisation to spindle midzone; chromosome passenger complex localization to central spindle; chromosome passenger complex localization to spindle equator; CPC complex localization to spindle midzone; CPC localization to spindle midzone
Parent terms: is a protein-containing complex localization; is a protein localization to cytoskeleton
Aspect: biological process
Evidence codes: ISS sequence or structural similarity

Genes annotated directly (1):
- klhl21.L (kelch like family member 21 L homeolog): acts upstream of or within, ISS
